LP-1
Homo sapiens, Enrichr library DepMap WG CRISPR Screens Broad CellLines 2019

Set type: genes whose CRISPR knockout reduces the fitness of a cancer cell line
Resource: https://depmap.org/

Genes (443):
AAAS ABHD2 ACAP1 ACOT4 ACSL3 ADAM15 ADAR ADNP ADSS2 AGFG2 AIP AKIRIN1 ALDH18A1 ALG8 ALG9 ANXA9 AP3B1 APC ARF1 ARHGEF7 ARID1A ARMC5 ASF1B ASPM ATF1
ATF6 ATF6B ATG4B ATIC ATP13A1 ATP23 ATP2B4 ATP2C1 ATP5PB ATP6V0A1 ATXN10 B4GALT3 BLOC1S3 BLZF1 BNIPL BRD2 BRD8 BRIP1 BRPF1 BTF3 C10orf95 C19orf25 C19orf67 CAMSAP2 CAND1
CARS2 CASC3 CBFB CCDC134 CCDC190 CCDC30 CCDC6 CCDC71L CCDC93 CCNC CCND2 CD1D CD5 CDC42EP2 CDCA3 CDH26 CDH5 CENPL CEP152 CEP55 CERS2 CHCHD5 CHD8 CHTOP CHUK
CLK2 CLN3 CMIP CNPY2 COA5 COG7 COMMD7 COP1 COQ6 COX18 COX6A1 COX7A2L CPAMD8 CPD CRAMP1 CRB1 CREBBP CRYGB CSDE1 CTBP2 CTC1 CTDNEP1 CTSK CYFIP1 CYP4F2
DARS2 DAXX DCAF4 DCAF6 DDI2 DDX17 DDX28 DERL1 DERL2 DEXI DHX30 DLST DNAAF5 DNAJA1 DNAJB11 DNAJB6 DPH1 DPH2 DPM1 DPM3 DPPA5 DRG2 DROSHA ECM1 ECT2L
EEF1E1 EFR3A EIF4G3 EIPR1 ELAVL1 ELOF1 ELOVL1 EMC6 EP300 EPC1 EPC2 EPS15 FADD FAM162A FAM193B FAM229A FASTKD4 FBXO11 FBXO42 FBXW11 FCGR1BP FCRL4 FDX1 FEM1B FH
FMO4 FOXL2 FRAT2 FURIN GABPB2 GFPT1 GJB4 GLIS2 GOLGA2 GOLGA6B GOLGA6L6 GOLGA8R GON4L GPATCH3 GPHRA GPR137 GPR179 GSTM2 GTF2A1L H1-4 H2AC14 H2BC10 H2BC18 H3-5 HAPLN2
HCRTR1 HERPUD1 HES5 HJV HLA-A HNRNPA1L2 HORMAD1 HS6ST1 HSD11B1L IBA57 IDE IGF1R INO80B IQCC IRF2 IRF4 IRF5 IRS1 ITLN2 ITPK1 JPH1 KBTBD2 KCNJ12 KDSR KHDC4
KHSRP KIAA1143 KIF18B KIF20A KLF2 KLHL40 KMT5A KRT25 KRTAP10-1 LARP6 LCE2A LCE3A LCE6A LIN52 LINC02875 LIPT1 LIX1L LPAR2 LRRC10B LRRC32 LURAP1 MACROH2A2 MAF MAPK6 MAPKAP1
MARCHF5 MATCAP1 MDC1 MEAF6 MED23 MED24 MED25 MED27 MEF2C MIER3 MINDY2 MOK MPDU1 MPZL1 MRPL1 MRPL30 MRPL51 MRPS15 MRPS28 MT1X MT2A MTMR3 MTRF1 MZF1 NAA40
NAV1 NCSTN NDUFA10 NDUFA13 NDUFA9 NDUFAF1 NDUFAF7 NDUFB7 NDUFC2 NDUFS1 NDUFS3 NIPSNAP3B NMNAT1 NOS2 NR2C2 NSRP1 NT5C3B NTAN1 NTHL1 NUP37 NUP58 ODR4 OR51I2 OST4 PABIR1
PDCD6IP PDE12 PDSS2 PFDN4 PGM3 PHF10 PHLDB3 PI4KB PIAS1 PIK3CA PLA2G4E PLAC8 PLCXD2 PMM2 PNISR POTEI PPME1 PRAMEF12 PRAMEF17 PRKAB2 PRKAR1A PRKAR2A PRMT7 PSAT1 PTMA
PTTG1 PYURF RAD1 RAMP1 RBM23 RBSN RC3H1 RELA RELB RFC1 RFFL RFK RGS2 RIF1 RNF123 RPL22L1 RPP25L RPUSD2 RPUSD3 RUNX2 S100A7A S100A9 SAFB2 SCAF8 SCNM1
SCYL1 SELENOK SELENOW SEMA5B SEPHS1 SGPP1 SHC1 SHC4 SHE SLBP SLC16A1 SLC20A1 SLC20A2 SLC22A25 SLC25A36 SLC27A2 SLC2A1 SLC35B2 SLC39A10 SLC4A7 SLC52A2 SLX1A SMAGP SMARCD2 SMG8
SMPD3 SNRPA SOX10 SP2 SPDYE1 SPNS1 SPRING1 SPTLC2 SPTSSA SREK1 SRGAP3 STK11 STT3A STXBP3 SUPT20H SV2A SYT2 SYVN1 TAF1A TAF6L TBC1D29P TBX3 TEAD3 TEFM TEKT2
TFB1M TGFBRAP1 TIPARP TIPRL TM7SF2 TM9SF2 TMCO4 TMEM167A TMEM215 TMEM41B TMEM69 TMEM79 TMEM97 TMT1A TNN TNPO1 TOMM70 TP53BP1 TRAPPC2L TRIM46 TRIP12 TRMT10C TRNP1 TSACC TSC1
TSC22D2 TUFM TUFT1 TUSC2 TVP23C TWF1 TYMS UAP1 UBALD1 UBE2G1 UBE2G2 UBE2J2 UBE2Q1 UCN UFC1 UHMK1 UMPS UQCC1 USE1 VCPIP1 VPS39 VPS45 VPS54 VPS8 WASHC3
WDR83 WDR83OS WHAMM WWTR1 XRCC1 YWHAZ ZBTB38 ZC3H10 ZDHHC24 ZMYND15 ZNF133 ZNF281 ZNF333 ZNF638 ZNFX1 ZRANB1 ZSWIM1 ZZZ3
